Yohimbine
Homo sapiens, Harmonizome dataset DrugBank Drug Targets

An indole alkaloid with alpha2-adrenoceptor antagonist activity. It is produced by Corynanthe johimbe and Rauwolfia serpentina. (Chemical Entities of Biological Interest Ontology, CHEBI_10093)

Link: http://www.drugbank.ca/drugs/DB01392
Set type: drug
Association: protein-drug associations by manual literature curation
Measurement: association by literature curation

Genes (18):
HTR1B, ADRA2B, ADRA2A, KCNJ10, KCNJ15, HTR2B, HTR1D, HTR1A, KCNJ1, KCNJ11, HTR2C, HTR2A, KCNJ12, DRD2, KCNJ14, ADRA2C, KCNJ8, DRD3
